Organism: Mus musculus
Source: Rat Genome Database Pathway Ontology annotations
Evidence codes: IDA direct assay; ISO sequence orthology

Genes annotated directly (7):
- Jak2 (Janus kinase 2): ISO PMID:17021051
- Sst (somatostatin): IDA PMID:17021051
- Src (src proto-oncogene, non-receptor tyrosine kinase): ISO PMID:17021051
- Ptpn11 (protein tyrosine phosphatase, non-receptor type 11): ISO PMID:17021051
- Sstr1 (somatostatin receptor 1): ISO PMID:17021051
- Ptprj (protein tyrosine phosphatase receptor type J): ISO PMID:17021051
- Grk2 (G protein-coupled receptor kinase 2): ISO PMID:23073237

Pathway: somatostatin signaling pathway
Somatostatin signaling through its receptors regulates processes such as proliferation, secretion and motility via inhibition of growth hormone and factor. The potential anti-tumor activity of somatostatin has led to the development and clinical use of its analogs.
Identifier: PW:0000579
Parent terms: is a peptide and protein hormone signaling pathway
